# qualitative

Organism: Homo sapiens
Source: Harmonizome dataset GeneRIF Biological Term Annotations
Set type: biological term
Association: gene-biological term associations from literature-supported statements describing functions of genes
Measurement: association by literature curation

Genes (51):
CDH1, MME, GRAP2, ALB, NHEJ1, INSR, TP53, TNFSF11, ACE, MEF2C, ITGA2B, CDKN1B, ITGB3, FGA, TACSTD2, HSPA4, MBL2, SRC, CD22, SCGB2A2, MKI67, ERBB2, TNFRSF11B, ERBB3, CYP2D6,
JAK2, CD19, F7, ARRB2, VWF, MSR1, VEGFA, POMC, CD33, GRK2, SPARC, ESR1, BOLL, APP, STS, PSEN1, LHCGR, MS4A1, CDK1, CDY1, KRT19, FAS, PPARGC1B, TNFRSF11A, AR,
KRAS
